Organism: Homo sapiens
Source: Harmonizome dataset DISEASES Text-mining Gene-Disease Association Evidence Scores
Set type: disease
Association: gene-disease associations from automated text-mining of biomedical literature
Measurement: association by text-mining

Genes (8):
CALB2, INHA, GATA4, AFP, MLANA, ALPG, ALPP, ALPL

Set: mixed germ cell-sex cord neoplasm
